# abnormal bronchus morphology

Organism: Mus musculus
Source: Mouse Genome Informatics, Mammalian Phenotype annotations of single-gene genotypes

any structural anomaly of the upper conducting airways of the lung; these airways arise from the terminus of the trachea

Genes whose perturbation gives this phenotype (16):
- Notum (notum palmitoleoyl-protein carboxylesterase): Notum<em150Sinn>/Notum<em150Sinn> PMID:29428562
- Med1 (mediator complex subunit 1): Med1<tm1Rgr>/Med1<tm1Rgr> PMID:10882104
- Traf4 (TNF receptor associated factor 4): Traf4<tm1Mrio>/Traf4<tm1Mrio> PMID:11943846
- Lamc1 (laminin, gamma 1): Lamc1<tm1Umr>/Lamc1<tm1Umr> PMID:12015298
- Nkx2-1 (NK2 homeobox 1): Nkx2-1<tm1Shk>/Nkx2-1<tm1Shk> PMID:8557195
- Cftr (CF transmembrane conductance regulator): Cftr<tm1Unc>/Cftr<tm1Unc> PMID:9399953
- Acvr2b (activin receptor IIB): Acvr2b<tm1Enl>/Acvr2b<tm1Enl> PMID:9242489
- Sox11 (SRY (sex determining region Y)-box 11): Sox11<tm1Weg>/Sox11<tm1Weg> PMID:15254231
- Il4ra (interleukin 4 receptor, alpha): Il4ra<tm2Tch>/Il4ra<tm2Tch> PMID:19770271
- Shh (sonic hedgehog signaling molecule): Shh<tm1Amc>/Shh<tm1Amc> PMID:15305287
- Robo1 (roundabout guidance receptor 1): Robo1<tm1Phr>/Robo1<tm1Phr> PMID:11734623
- Lefty1 (left right determination factor 1): Lefty1<tm1Hmd>/Lefty1<tm1Hmd> PMID:9708731
- Fgf23 (fibroblast growth factor 23): Fgf23<tm1Blan>/Fgf23<tm1Blan> PMID:17123805
- Mtap (methylthioadenosine phosphorylase): Mtap<Gt(RRK081)Byg>/Mtap<+> PMID:17534888
- Egfr (epidermal growth factor receptor): Egfr<tm1Rdk>/Egfr<tm1Rdk> PMID:7630400
- Kras (Kras proto-oncogene, GTPase): Kras<tm2Tyj>/Kras<+> PMID:18493606

Further genes annotated to more specific terms (16):
- Sftpc (surfactant associated protein C)
- Hgsnat (heparan-alpha-glucosaminide N-acetyltransferase)
- Hoxa5 (homeobox A5)
- Fgf10 (fibroblast growth factor 10)
- Thbs1 (thrombospondin 1)
- Ano1 (anoctamin 1, calcium activated chloride channel)
- Mycn (Mycn proto-oncogene, bHLH transcription factor)
- Gpr4 (G protein-coupled receptor 4)
- Errfi1 (ERBB receptor feedback inhibitor 1)
- Itga3 (integrin alpha 3)
- Pam (peptidylglycine alpha-amidating monooxygenase)
- Nkx2-9 (NK2 homeobox 9)
- Adamtsl2 (ADAMTS-like 2)
- Ank3 (ankyrin 3, epithelial)
- Mgp (matrix Gla protein)
- Tcf21 (transcription factor 21)

Identifier: MP:0002264
Synonyms: abnormal bronchal morphology; abnormal bronchi morphology
Parent terms: is a abnormal respiratory conducting tube morphology
Child terms with annotated genes: abnormal bronchus epithelium morphology (12); abnormal bronchial cartilage morphology (2); abnormal branching involved in bronchus morphogenesis (7)
